# ZNF274 (zinc finger protein 274)

Organism: Homo sapiens
Source: ChEA3 tissue library, urinary
Content: genes co-expressed with the factor in samples of this tissue

Co-expressed genes (300):
ZNF530, SMYD4, ZNF8, STX16, PRSS53, LRRC8E, SMG1P7, ZNF783, LINC02210, MSH5, HPS4, RBM33, KHDC4, INHBE, DDX55, CEP250, PGS1, ZNF234, MAPKAPK5, ZNF621, DAGLB, TMEM120B, ZNF587, DNAH17, TCAM1P,
EP400P1, ZNF549, SLC9A5, ADAT2, ZNF461, ZNF529, RDH13, ZNF283, ZFP64, ZNF829, PIGL, NSUN5P1, QPCTL, MRNIP, DGCR8, TOP3B, MSS51, MEIOC, ARHGEF4, ZNF230, ZNF567, IRGQ, WDR55, NUP42, ZNF714,
ANKZF1, PROSER3, A1BG, OTUD3, ZNF548, DBF4B, ELMOD3, DDX39B, USP49, NRDE2, KLHDC4, BCAS4, RAD51C, PSMG4, ZNF382, MMS22L, CCDC163, STAG3, FAM157A, ZNF850, NEU3, STAG3L5P, FAM227A, ZBTB25, B3GNT4,
HEMK1, APBA3, SCO1, ZSCAN25, MTPAP, UQCC1, CARS1, MAP3K12, TAF8, RPL32P3, EXOSC6, ZNF169, SUZ12P1, RPAIN, ZFP30, FLCN, NPLOC4, RBM28, CEP43, SCAND2P, WHAMM, ANKLE2, XRCC2, HINFP, GOLGA3,
NAA25, LA16C-431H6.6, PUS1, EPHA10, KCNJ14, PLCXD1, GK5, NOM1, ZNF431, RAB26, SLC60A2, AFG3L1P, SLFNL1, CBFA2T2, ZNF343, ZNF70, INTS11, ZNF765, AACS, RP11-465B22.3, GJC1, DNHD1, CENATAC, AOC2, VPS53,
ZNF329, NT5DC3, ZNF584, ZCCHC8, P2RX4, ATAD3B, RAD51D, TAS2R5, EMC1, DNAJC24, PTCD1, EMC3-AS1, ZNF264, CLK3, ZNF568, TSLIG3C, ZNF225, DDX11, TOR1AIP2, TRIM52, RILPL1, RP11-444E17.6, RP11-63K6.1, ZNF284, SPIRE2,
FAM106A, ZNF483, MYO19, ATP6V0A2, ZNF383, ZNF707, CCDC142, ZSCAN12, CERS5, ZNF200, TLCD2, FERRY3, TRIM59, WDR27, FAM131A, ZNF789, TRIM41, MTO1, NEIL1, ZKSCAN8P1, SLC33A1, DZANK1, NAPB, RNFT2, HACE1,
SGSH, HIF1AN, NUDT19, ARL17A, TSSK4, ZNF619, COX6B2, HSD17B7P2, TRPV3, TYW5, ZNF814, ZNF7, TCEANC, ZNF546, ZNF557, C3orf62, P2RX5-TAX1BP3, CATSPER2, ZNF716, GPN2, BTN2A3P, GGA1, TMEM161B, KCTD19, LAT2,
POM121L7P, ZYG11A, NCBP3, AP5S1, SPATA21, MORN3, ZBTB8B, DFFB, MTBP, TRAF5, SNIP1, CASP16P, METTL21A, SLC35E1, DDX51, ORC6, LY6G5B, TNFRSF9, ADGRD2, AGO3, FBXO22, RNF215, VHL, ABCB9, SFI1,
RBM22P4, TRAPPC2, MORN1, TRIM72, PDE12, TUBGCP4, PTCD3, FAM221A, TMEM178B, SPRYD4, ZNF26, MCOLN3, GTF2H2, PDZD7, COG8, POLR2J3, XPNPEP3, SAMD4B, FBXL20, KLHL35, CCDC150, TEX19, CA6, RPS6KL1, GTPBP10,
PCSK7, ZNF620, PTGES3L, AP006285.1, AP006285.2, ZNF891, OPRD1, CHST12, ZNF766, ZNF121, CTD-2522E6.4, ZNF793, PASK, CRX, RP11-114F3.5, RPL7L1, ZNF37BP, LRRC37A9P, ZNF224, TRIM65, SLC25A16, ZNF544, PSPN, TBX6, ZNF445,
NUP43, LRIG2, RP4-800G7.2, UBAP1L, NOL9, RPS6KA5, DMBT1L1, ATP8B3, RP11-286N22.8, MTX3, RP11-288K12.1, MRRF, LRCH3, FEM1A, TRPV1, DAZAP1, C20orf144, RP4-800G7.3, TM2D3, GTPBP2, PLPP2, TJAP1, RP11-436M15.1, SH2D3A, UQCRHL
